# Regulatory T(Treg) cell_Breast_Human

Organism: Homo sapiens
Source: Harmonizome dataset CellMarker Gene-Cell Type Associations
Set type: cell type
Association: gene-cell type associations by data aggregation
Measurement: association by data aggregation

Regulatory T(Treg) cell cell from Breast tissue from Human (CL_0000815) (CellMarker)

Genes (12):
BATF, CCR7, CCR8, CD3D, CD3G, FOXP3, IL2RA, KLRB1, LAYN, MAGEH1, STAT5B, TGFB1
